formin-nucleated actin cable assembly
Saccharomyces cerevisiae S288C, Gene Ontology annotations

The aggregation, arrangement and bonding together of a set of components to form a formin-nucleated actin cable. A formin-nucleated actin cable is an actin filament bundle that consists of short filaments organized into bundles of uniform polarity, and is nucleated by formins.

Identifier: GO:0070649
Synonyms: formin-nucleated actin cable formation
Parent terms: is a parallel actin filament bundle assembly; is a formin-nucleated actin cable organization
Aspect: biological process
Evidence codes: IDA direct assay; IEA electronic annotation; IGI genetic interaction; IMP mutant phenotype; IPI physical interaction

Genes annotated directly (5):
- SAC6 (fimbrin): involved in, IGI with BNI1 PMID:27068241; IMP PMID:27068241
- MSB4 (Rab GTPase-activating protein MSB4): involved in, IPI with RHO1 PMID:12913108; IGI with MSB3 PMID:16166638; IPI with CDC42 PMID:16166638; IEA
- MSB3 (Rab GTPase-activating protein MSB3): involved in, IGI with MSB4 PMID:16166638; IPI with CDC42 PMID:16166638; IPI with RHO1 PMID:16166638; IEA
- BNR1 (formin BNR1): involved in, IGI with BNI1 PMID:11740491; IMP PMID:15371545; IDA PMID:15923184; IEA
- BNI1 (formin BNI1): involved in, IGI with BNR1 PMID:11740491; IMP PMID:11740491; IDA PMID:12134165; IEA
